Organism: Homo sapiens
Source: Human Phenotype Ontology gene annotations

Genes with this phenotype in their diseases (33):
- ABCC6 (ATP binding cassette subfamily C member 6): arterial calcification, generalized, of infancy, 2 (OMIM:614473, 1/2)
- ALPK3 (alpha kinase 3): cardiomyopathy, familial hypertrophic 27 (OMIM:618052, 1/12)
- ARSB (arylsulfatase B): mucopolysaccharidosis type 6 (OMIM:253200, 12/28)
- BANF1 (barrier to autointegration nuclear assembly factor 1): Nestor-Guillermo progeria syndrome (OMIM:614008, 2/2)
- DEPDC5 (DEP domain containing 5, GATOR1 subcomplex subunit): developmental and epileptic encephalopathy 111 (OMIM:620504, 1/1)
- DLST (dihydrolipoamide S-succinyltransferase): Hereditary pheochromocytoma-paraganglioma (ORPHA:29072, frequent)
- DNMT3A (DNA methyltransferase 3 alpha): Sporadic pheochromocytoma/secreting paraganglioma (ORPHA:276621, frequent)
- DST (dystonin): lethal congenital contracture syndrome 12 (OMIM:621511, 1/1)
- EPAS1 (endothelial PAS domain protein 1): Sporadic pheochromocytoma/secreting paraganglioma (ORPHA:276621, frequent)
- FH (fumarate hydratase): Hereditary pheochromocytoma-paraganglioma (ORPHA:29072, frequent)
- GAA (alpha glucosidase): glycogen storage disease II (OMIM:232300, 1/1)
- IRF4 (interferon regulatory factor 4): immunodeficiency 131 (OMIM:621097, 1/1)
- KIF1B (kinesin family member 1B): Hereditary pheochromocytoma-paraganglioma (ORPHA:29072, frequent)
- LDB3 (LIM domain binding 3): cardiomyopathy, dilated, 2l (OMIM:621237, 1/1)
- MAX (MYC associated transcriptional regulator X): Hereditary pheochromocytoma-paraganglioma (ORPHA:29072, frequent)
- MDH2 (malate dehydrogenase 2): Hereditary pheochromocytoma-paraganglioma (ORPHA:29072, frequent)
- MYH7 (myosin heavy chain 7): myopathy, myosin storage, autosomal recessive (OMIM:255160, 1/4)
- MYPN (myopalladin): Cap myopathy (ORPHA:171881, occasional)
- NF1 (neurofibromin 1): Hereditary pheochromocytoma-paraganglioma (ORPHA:29072, frequent)
- NRAP (nebulin related anchoring protein): dilated cardiomopathy 2N (OMIM:621595, 1/1)
- PEX5 (peroxisomal biogenesis factor 5): rhizomelic chondrodysplasia punctata type 5 (OMIM:616716, 1/4)
- RET (ret proto-oncogene): Hereditary pheochromocytoma-paraganglioma (ORPHA:29072, frequent); Sporadic pheochromocytoma/secreting paraganglioma (ORPHA:276621, frequent)
- RYR1 (ryanodine receptor 1): Exercise-induced malignant hyperthermia (ORPHA:466650, frequent)
- SDHA (succinate dehydrogenase complex flavoprotein subunit A): Hereditary pheochromocytoma-paraganglioma (ORPHA:29072, frequent)
- SDHAF2 (succinate dehydrogenase complex assembly factor 2): Hereditary pheochromocytoma-paraganglioma (ORPHA:29072, frequent)
- SDHB (succinate dehydrogenase complex iron sulfur subunit B): Hereditary pheochromocytoma-paraganglioma (ORPHA:29072, frequent); Sporadic pheochromocytoma/secreting paraganglioma (ORPHA:276621, frequent)
- SDHC (succinate dehydrogenase complex subunit C): Hereditary pheochromocytoma-paraganglioma (ORPHA:29072, frequent)
- SDHD (succinate dehydrogenase complex subunit D): Hereditary pheochromocytoma-paraganglioma (ORPHA:29072, frequent); Sporadic pheochromocytoma/secreting paraganglioma (ORPHA:276621, frequent)
- SLC25A11 (solute carrier family 25 member 11): Hereditary pheochromocytoma-paraganglioma (ORPHA:29072, frequent)
- TMEM127 (transmembrane protein 127): Hereditary pheochromocytoma-paraganglioma (ORPHA:29072, frequent)
- TPM2 (tropomyosin 2): Cap myopathy (ORPHA:171881, occasional)
- TPM3 (tropomyosin 3): Cap myopathy (ORPHA:171881, occasional)
- VHL (von Hippel-Lindau tumor suppressor): Hereditary pheochromocytoma-paraganglioma (ORPHA:29072, frequent); Sporadic pheochromocytoma/secreting paraganglioma (ORPHA:276621, frequent)

Phenotype: Sinus tachycardia
Heart rate of greater than 100 beats per minute.
Identifier: HP:0011703
Synonyms: Sinus tach; Sinus tachy
Parent terms: is a Tachycardia; is a Abnormal electrophysiology of sinoatrial node origin
